Wnt-tcf signaling pathway (WNT-TCF)
Drosophila melanogaster, FlyBase signaling pathways

Identifier: FBgg0000889
Child terms with annotated genes: Positive regulators of wnt-tcf signaling pathway (WNT-TCFP) (51); Wnt production (WNT-PRO) (2); Negative regulators of wnt-tcf signaling pathway (WNT-TCFN) (43); Wnt-tcf signaling pathway core components (WNT-TCFC) (11)

Positive regulators of wnt-tcf signaling pathway (WNT-TCFP) (51):
- Nek2 (Nek2)
- Plc21C (Phospholipase C at 21C)
- dco (discs overgrown)
- ctrip (circadian trip)
- Oseg4 (Outer segment 4)
- rempA (reduced mechanoreceptor potential A)
- Usp47 (Ubiquitin specific protease 47)
- nito (spenito)
- CtBP (C-terminal Binding Protein)
- hyx (hyrax)
- ohgt (ohgata)
- Hipk (Homeodomain interacting protein kinase)
- CG9062 (uncharacterized protein)
- Pp1alpha-96A (Protein phosphatase 1alpha at 96A)
- ewg (erect wing)
- trbd (trabid)
- Swim (Secreted Wg-interacting molecule)
- nkd (naked cuticle)
- Oseg1 (Outer segment 1)
- mir-315 (mir-315 stem loop)
- Kap3 (Kinesin associated protein 3)
- peg (pegasus)
- IFT43 (Intraflagellar transport 43)
- ebd1 (earthbound 1)
- dally (division abnormally delayed)
- kto (kohtalo)
- CycY (Cyclin Y)
- Klp64D (Kinesin-like protein at 64D)
- tws (twins)
- Cow (Carrier of Wingless)
- Usp12-46 (Ubiquitin-specific protease 12/46)
- nej (nejire)
- spen (split ends)
- Tnks (tankyrase)
- skd (skuld)
- sona (sol narae)
- flw (flapwing)
- Rnf146 (Ring finger protein 146)
- dlp (dally-like)
- Gint3 (GDI interacting protein 3)
- Wnk (Wnk kinase)
- dx (deltex)
- CG6420 (uncharacterized protein)
- mts (microtubule star)
- Ssdp (Sequence-specific single-stranded DNA-binding protein)
- Eip63E (Ecdysone-induced protein 63E)
- gish (gilgamesh)
- Pp1-87B (Protein phosphatase 1 at 87B)
- Nulp1 (Nuclear localized protein 1)
- Usp8 (Ubiquitin specific protease 8)
- hyd (hyperplastic discs)

Wnt production (WNT-PRO) (2):
- por (porcupine)
- wls (wntless)

Negative regulators of wnt-tcf signaling pathway (WNT-TCFN) (43):
gro Lmpt mir-310 dx nmo nkd nord Apc2 TER94 CkIalpha Mmp2 slmb nej HUWE1 CtBP Duba otk aop Apc pbl lic pav Roc1a mir-313 Axn
SoxN phyl Rho1 tum mir-8 Sulf1 Notum Sin3A sgg Cow Bili mir-312 RanBP3 Cul1 Coop SkpA Cdc16 mir-311

Wnt-tcf signaling pathway core components (WNT-TCFC) (11):
- arm (armadillo)
- arr (arrow)
- dsh (dishevelled)
- fz (frizzled)
- fz2 (frizzled 2)
- lgs (legless)
- pan (pangolin)
- pygo (pygopus)
- wg (wingless)
- Wnt2 (Wnt oncogene analog 2)
- Wnt6 (Wnt oncogene analog 6)
